Disease: congenital myopathy 2B
Species: Homo sapiens
Database: Rat Genome Database disease ontology annotations
Description: A congenital myopathy that is characterized by severe hypotonia with lack of spontaneous movements and respiratory insufficiency, usually leading to death in infancy or early childhood and that has material basis in homozygous or compound heterozygous mutation in the ACTA1 gene on chromosome 1q42.
Identifier: DOID:0081339
Synonyms: autosomal recessive congenital myopathy 2B; CMYO2B; CMYP2B; congenital myopathy 2B, severe infantile, autosomal recessive
Parent terms: is a autosomal recessive disease; is a congenital myopathy
Evidence codes: IAGP association of genotype and phenotype

Genes annotated directly (1):
- ACTA1 (actin alpha 1, skeletal muscle): IAGP from ClinVar; IAGP from OMIM; IAGP from ClinVar PMID:10508519; 4 more
